Organism: Homo sapiens
Source: miEAA, NPInter mature

microRNAs (30):
- hsa-miR-93-3p
- hsa-miR-4311
- hsa-miR-31-5p
- hsa-miR-580-3p
- hsa-miR-346
- hsa-miR-218-2-3p
- hsa-miR-378c
- hsa-miR-1909-3p
- hsa-miR-222-3p
- hsa-miR-4458
- hsa-miR-221-3p
- hsa-miR-921
- hsa-miR-628-3p
- hsa-miR-552-3p
- hsa-miR-345-5p
- hsa-miR-767-3p
- hsa-miR-199a-3p
- hsa-miR-483-3p
- hsa-miR-373-3p
- hsa-miR-4276
- hsa-miR-422a
- hsa-miR-3125
- hsa-miR-378b
- hsa-miR-205-5p
- hsa-miR-378a-3p
- hsa-miR-424-3p
- hsa-miR-616-3p
- hsa-miR-92a-1-5p
- hsa-miR-28-3p
- hsa-miR-199b-3p

microRNA set: PEX19
